# PMC8121977-mmc3.xlsx-Up In HEP PC Vs HEP PP-Gene

Organism: Homo sapiens
Source: Enrichr library Rummagene signatures
Set type: gene sets mined from supplementary tables of open-access papers
Resource: https://rummagene.com/

Labelled up (61):
ACSM2A ACSM2B ACTB ADH1A ADH1B ADH1C ALAS1 ALDH2 AQP9 B2M CCND1 CD14 CD24 CD63 CD74 CEBPD CES2 CLDN3 CLU CST3 CSTB CXCL10 CYB5A CYP1A2 CYP2E1
CYP3A5 DNAAF1 DUSP1 FGGY FTH1 GDF15 GLUL HPD HSPB1 IFI27 IFI27L1 IFI27L2 IGFBP2 ITM2B JUN JUNB KLF6 LEAP2 MDK PDLIM1 PLIN2 PRAP1 RAMP1 RASD1 RHOB
SLCO1B1 SLCO1B3 SLCO1B7 SPP2 SULT2A1 TM4SF4 TMSB4X TNFRSF12A TPM1 TSKU TXNIP

Study: PMC8121977
